Organism: Homo sapiens
Source: Harmonizome dataset InterPro Predicted Protein Domain Annotations
Set type: protein domain
Association: protein-protein domain associations by sequence similarity to domain signatures
Measurement: association by computational motif search

Genes (158):
ADAMTSL1, ADAMTSL3, ADGRA3, ADGRF5, ALPK2, ALPK3, BOC, BSG, CADM1, CADM2, CCDC141, CD101, CDON, CEACAM20, CEACAM5, CHL1, CNTN1, CNTN2, CNTN3, CNTN4, CNTN5, CNTN6, DCC, DSCAM, DSCAML1,
EMB, FGFR1, FGFR2, FGFR3, FGFR4, FGFRL1, FLT1, FLT4, FSTL4, FSTL5, HEPACAM2, HMCN1, HSPG2, IGDCC3, IGDCC4, IGFBP7, IGFBPL1, IGFN1, IGSF10, IGSF22, IGSF5, IGSF9, IGSF9B, IL1R1, IL1RAPL1,
IL33R, ISLR, JAM2, KALRN, KAZALD1, KDR, KIRREL1, KIRREL2, KIRREL3, L1CAM, LINGO1, LINGO2, LINGO3, LINGO4, LRFN1, LRFN2, LRFN3, LRFN4, LRFN5, LRIG1, LRIG2, LRIG3, LRIT1, LRIT2, LRIT3,
LRRC24, LRRC4, LRRC4B, LRRC4C, LRRN1, LRRN2, LRRN3, LSAMP, MAG, MDGA1, MDGA2, MERTK, MFAP3, MFAP3L, MUSK, MXRA5, MYBPC1, MYBPC2, MYBPC3, MYBPH, MYBPHL, MYLK, MYOM1, MYOM2, MYOM3,
MYOT, MYPN, NCAM1, NCAM2, NEGR1, NEO1, NEXN, NFASC, NPHS1, NPTN, NRCAM, NRG1, NRG2, NTM, NTRK2, NTRK3, OBSCN, OBSL1, OPCML, PALLD, PAPLN, PDGFRA, PDGFRB, PDGFRL, PRTG,
PTK7, PTPRD, PTPRF, PTPRS, PXDN, PXDNL, ROBO1, ROBO2, ROBO3, ROBO4, ROR1, ROR2, SDK1, SDK2, SEMA3C, SIGLEC1, SIGLEC10, SIGLEC11, SIGLEC6, SPEG, TMIGD1, TRIO, TTN, TYRO3, UNC5A,
UNC5B, UNC5C, UNC5D, VCAM1, VSIG10, VSIG2, WFIKKN1, WFIKKN2

Gene set: Immunoglobulin I-set
Link: https://www.ebi.ac.uk/interpro/entry/IPR013098
